# cell-cell junction assembly

Organism: Bos taurus
Source: Gene Ontology annotations
Aspect: biological process
Evidence codes: IBA biological aspect of ancestor; IEA electronic annotation; ISS sequence or structural similarity

The aggregation, arrangement and bonding together of a set of components to form a junction between cells.

Genes annotated directly (6):
- CDH2 (cadherin 2): involved in, ISS; IBA
- NR1H4 (nuclear receptor subfamily 1 group H member 4): involved in, IEA
- FLOT1 (flotillin 1): involved in, IEA
- CDH5 (cadherin 5): involved in, IBA; IEA
- FLCN (folliculin): involved in, ISS; IEA
- PKP4 (plakophilin 4): involved in, ISS; IEA

Genes annotated directly: involved in, IBA (14):
CDH1, CDH3, CDH12, CDHR1, CDH4, CDH24, CDH10, CDH18, CDH15, CDH6, CDH13, CDH7, DSC1, CDH20

Further genes annotated to more specific terms (39):
ACTB ACTG1 ARL2 CD9 CLDN1 CLDN11 CLDN18 CLDN19 CLDN3 CLDN5 CLDN6 CNTNAP1 CTNNB1 DSG3 ECT2 FBF1 GJA5 GJB2 GJB6 GJC1 GRHL2 ILDR1 JUP LSR NPHS1
OCEL1 OCLN PAK2 PECAM1 PKP1 PKP3 PTPRO RAB13 RAMP2 RHOA RHOC SMAD7 TBCD WDR1

Identifier: GO:0007043
Synonyms: intercellular junction assembly
Parent terms: is a cell junction assembly; is a cell-cell junction organization
Child terms with annotated genes: desmosome assembly (5); gap junction assembly (4); paranodal junction assembly (2); adherens junction assembly (8); filtration diaphragm assembly (2); apical junction assembly (19); tight junction assembly (21)
